GO term: sorbitol transmembrane transporter activity
Species: Arabidopsis thaliana
Database: Gene Ontology annotations
Description: Enables the transfer of sorbitol from one side of a membrane to the other. Sorbitol, also known as glucitol, is the hexitol derived by the reduction of the aldehyde group of glucose.
Identifier: GO:0015576
Synonyms: glucitol permease activity; glucitol transporter activity; sorbitol permease activity
Parent terms: is a carbohydrate transmembrane transporter activity; is a polyol transmembrane transporter activity; is a active transmembrane transporter activity
Aspect: molecular function
Evidence codes: IDA direct assay

Genes annotated directly (1):
- PMT5 (polyol/monosaccharide transporter 5): enables, IDA PMID:15598803
